# endocytic vesicle

Organism: Candida albicans SC5314
Source: Gene Ontology annotations
Aspect: cellular component
Evidence codes: IBA biological aspect of ancestor; IDA direct assay; IEA electronic annotation

A membrane-bounded intracellular vesicle formed by invagination of the plasma membrane around an extracellular substance. Endocytic vesicles fuse with early endosomes to deliver the cargo for further sorting.

Genes annotated directly (6):
- ABG1 (Abg1p): located in, IDA PMID:19175413
- CAALFM_C400420CA (uncharacterized protein): is active in, IBA
- CAALFM_CR01080WA (uncharacterized protein): located in, IEA | is active in, IBA
- CRN1 (Crn1p): located in, IEA
- VPS21 (Rab family GTPase): is active in, IBA
- VPS9: is active in, IBA

Further genes annotated to more specific terms (2):
CAALFM_C107590CA APM4

Identifier: GO:0030139
Synonyms: endocytotic transport vesicle; endocytotic vesicle
Parent terms: is a cytoplasmic vesicle
Child terms with annotated genes: endocytic vesicle membrane (2); clathrin-coated endocytic vesicle (2)
